Set: MP_INCREASED_SUSCEPTIBILITY_TO_COLITIS_INDUCED_MORBIDITY_MORTALITY
Species: Mus musculus
Database: MSigDB 2026.2.Mm, Mammalian Phenotype Ontology
Description: increased likelihood that an organism will display the expected moribund state caused by colitis upon treatment of an organism with intestinal inflammation agents such as dextran sodium sulfate (DSS)
Exact source: MP:0013298

Members (18):
- Myo1d (myosin ID)
- Lypd8 (LY6/PLAUR domain containing 8)
- Adamdec1 (ADAM-like, decysin 1)
- Tlr5 (toll-like receptor 5)
- Tnfaip8l1 (tumor necrosis factor, alpha-induced protein 8-like 1)
- Camk2g (calcium/calmodulin-dependent protein kinase II gamma)
- Rnf186 (ring finger protein 186)
- Muc13 (mucin 13, epithelial transmembrane)
- Fam3d (FAM3 metabolism regulating signaling molecule D)
- Tmem258 (transmembrane protein 258)
- St6galnac1 (ST6 (alpha-N-acetyl-neuraminyl-2,3-beta-galactosyl-1,3)-N-acetylgalactosaminide alpha-2,6-sialyltransferase 1)
- Pls1 (plastin 1 (I-isoform))
- Zranb1 (zinc finger, RAN-binding domain containing 1)
- Gpa33 (glycoprotein A33 transmembrane)
- Il19 (interleukin 19)
- Mir139 (microRNA 139)
- Scgn (secretagogin, EF-hand calcium binding protein)
- Fem1a (fem 1 homolog a)
